Gene list: DNA biosynthetic process
Species: Homo sapiens
Database: Harmonizome dataset GO Biological Process Annotations 2025
Description: The cellular DNA metabolic process resulting in the formation of DNA, deoxyribonucleic acid, one of the two main types of nucleic acid, consisting of a long unbranched macromolecule formed from one or two strands of linked deoxyribonucleotides, the 3'-phosphate group of each constituent deoxyribonucleotide being joined in 3',5'-phosphodiester linkage to the 5'-hydroxyl group of the deoxyribose moiety of the next one. (Gene Ontology, GO_0071897)
Link: http://amigo.geneontology.org/amigo/term/GO:0071897
Set type: biological process
Association: gene-biological process associations from curated gene annotations
Measurement: association by literature curation

Genes (18):
CDKN2D, HROB, POLA1, POLD1, POLD2, POLD3, POLD4, POLE, POLH, POLL, RFC3, RRM1, RRM2B, SIRT1, TERT, TYMS, WRN, WRNIP1
